# EPINEPHRINE BITARTRATE

Organism: Homo sapiens
Source: Harmonizome dataset DGIdb Drug Targets 2026
Set type: drug
Association: protein-drug associations by data aggregation and curation
Measurement: association by data aggregation

Genes (17):
MBNL1, ADRB3, TDP1, ADRB2, ADRA2B, ADRA1B, ADRA1D, ADRA2A, ADRA2C, ADRB1, ADRA1A, HIF1A, KDM4E, BAZ2B, HSD17B10, MAPT, EHMT2

Link: https://dgidb.org/results?searchType=drug&searchTerms=EPINEPHRINE BITARTRATE
